# P8.p male

Organism: Caenorhabditis elegans
Source: Alliance of Genome Resources curated wild-type expression

Genes expressed here (4):
- lin-39 (Homeobox protein lin-39): (Nematoda Life Stage, in situ reporter) PMID:8101474
- lin-17 (Frizzled-4): (Nematoda Life Stage, in situ reporter) PMID:16631156
- mab-5 (Homeobox protein mab-5): (Nematoda Life Stage, immunohistochemistry) PMID:8103754
- ref-2 (Zinc finger transcription factor ref-2): (Nematoda Life Stage, immunohistochemistry) PMID:12091304

Identifier: WBbt:0008132
Parent terms: is a P8.p; is a hyp7 precursor cell
